calcium:sodium antiporter activity (GO:0005432)
Rattus norvegicus, miEAA, GO Annotations indirect mature

microRNAs (1):
- rno-miR-1-3p
